Organism: Gallus gallus
Source: Gene Ontology annotations
Aspect: biological process
Evidence codes: IBA biological aspect of ancestor; IEA electronic annotation; ISS sequence or structural similarity

Genes annotated directly (5):
- DNMT1 (DNA methyltransferase 1): involved in, IBA; IEA
- DNMT3A (DNA methyltransferase 3 alpha): involved in, IEA; ISS PMID:12138111
- MPHOSPH8 (M-phase phosphoprotein 8): involved in, IEA
- UHRF1 (ubiquitin like with PHD and ring finger domains 1): involved in, IBA; IEA
- UHRF2 (ubiquitin like with PHD and ring finger domains 2): involved in, IBA

GO term: negative regulation of gene expression via chromosomal CpG island methylation
An epigenetic gene regulation mechanism that negatively regulates gene expression by methylation of cytosine residues in chromosomal CpG islands. CpG islands are genomic regions that contain a high frequency of the CG dinucleotide associated with the transcription start site of genes.
Identifier: GO:0044027
Synonyms: DNA hypermethylation of CpG island; epigenetic regulation of gene expression via CpG island hypermethylation; hypermethylation of CpG island; negative regulation of gene expression via chromosomal CpG dinucleotide methylation; negative regulation of gene expression via chromosomal DNA cytosine methylation; negative regulation of gene expression via CpG island hypermethylation
Parent terms: is a negative regulation of gene expression, epigenetic
